Relations of Homo sapiens RASGRP2 in curated interaction databases, through Pathway Commons

RASGRP2 interacts with ALAD (BioGRID) [PMID 33961781]; APP (BioGRID) [PMID 21832049]; ATF1 (BIND) [PMID 15806162]; ATF2 (BIND) [PMID 15546613]; BCL3 (BIND) [PMID 15829968]; CHUK (BIND) [PMID 15494311, 15808510]; CREB1 (BIND) [PMID 15806162]; CREBBP (BIND) [PMID 15808510]; CTNNB1 (BIND) [PMID 15592430, 15829968]; DAPK1 (BioGRID) [PMID 29513927]; DISP3 (IntAct/BioGRID/HPRD) [PMID 16169070]; E2F1 (BIND) [PMID 11799067, 15574337]; E2F2 (BIND) [PMID 15574337]; E2F3 (BIND) [PMID 15574337]; E2F4 (BIND) [PMID 11799067, 15525513, 15782160]; ELK1 (BIND) [PMID 15806162]; EP300 (BIND) [PMID 15494311]; ERBB2 (BIND) [PMID 15380516]; ERCC3 (BIND) [PMID 15893730]; ESR1 (BIND) [PMID 15808510]; ESX1 (BIND) [PMID 15897875]; FAM118B (IntAct/HPRD) [PMID 16169070]; GTF2B (BIND) [PMID 15897875]; H3-4 (BIND) [PMID 15494311]; HDAC3 (BIND) [PMID 15494311, 15829968].
RASGRP2 interacts with IFI35 (BIND) [PMID 15380516]; IKBKB (BIND) [PMID 15494311]; JUN (BIND) [PMID 15546613, 15806162]; KAT5 (BIND) [PMID 15829968]; KLF2 (BIND) [PMID 15735666]; KRAS (HPRD) [PMID 10918068]; MAP3K1 (BIND) [PMID 15829968]; MAX (BIND) [PMID 12808131]; MBD1 (BIND) [PMID 14633992]; MBD2 (BIND) [PMID 14633992]; MBD3 (BIND) [PMID 14633992]; MECP2 (BIND) [PMID 14633992]; MED1 (BIND) [PMID 15989967]; MYC (BIND) [PMID 15856024]; MYCN (BIND) [PMID 15660126]; NCOA3 (BIND) [PMID 15808510]; NCOR1 (BIND) [PMID 15829968]; NCOR2 (BIND) [PMID 15494311]; NFKB1 (BIND) [PMID 15494311, 15829968]; NHLRC2 (BioGRID) [PMID 31594818]; NRAS (HPRD) [PMID 10918068]; ORC2 (BIND) [PMID 15910003]; PDZK1 (HPRD) [PMID 14531806]; PIAS2 (BIND) [PMID 15580267]; POLR2A (BIND) [PMID 15565158, 15808510, 15829968, 15899964].
RASGRP2 interacts with RAP1A (HPRD) [PMID 14702343]; RB1 (BIND) [PMID 15716956]; RBL2 (BIND) [PMID 15525513]; RELA (BIND) [PMID 15494311, 15652748, 15660126]; RIGI (BioGRID) [PMID 32513696]; RUVBL1 (BIND) [PMID 15829968]; RUVBL2 (BIND) [PMID 15829968]; SERPINB13 (BIND) [PMID 15829968]; SP1 (BIND) [PMID 11988536]; SRF (BIND) [PMID 15806162]; TAB2 (BIND) [PMID 15829968]; TAF1 (BIND) [PMID 12808131, 15899964, 15988478]; UBE2D1 (BIND) [PMID 15494311]; XRCC5 (BIND) [PMID 15910003]; YWHAE (BIND) [PMID 15494311]; ZBTB17 (BIND) [PMID 15856024]; ZBTB33 (BIND) [PMID 15543138].